Organism: Mus musculus
Source: singleCellBase
Tissue: Pituitary

Markers, PMID 31444346 (1):
- Prl (prolactin)

Markers, PMID 33373440 (1):
- Prl (prolactin)

Cell type: Lactotropes, Pituitary
Papers: Pioneer and nonpioneer factor cooperation drives lineage specific chromatin opening | Control of the Anterior Pituitary Cell Lineage Regulator POU1F1 by the Stem Cell Determinant Musashi
